Set: Toll like receptor signaling
Species: Homo sapiens
Database: Harmonizome dataset WikiPathways Pathways 2024
Link: https://www.wikipathways.org/pathways/WP75.html
Set type: pathway
Association: protein-pathway associations from curated pathways
Measurement: association by literature curation

Genes (95):
MAP3K8 CD40 IFNA4 CXCL11 IFNA14 IFNA2 TAB3 CD80 IFNB1 TLR6 RIPK1 CD14 IKBKB MAPK9 TLR1 IFNA21 IFNA6 CD86 IFNA8 MAP2K3 IFNA17 CXCL9 IFNA16 MAP2K1 MYD88
RAC1 TICAM2 CXCL8 IFNAR1 IFNA10 RELA MAPK14 IFNA7 CCL5 AKT3 TICAM1 TLR4 IFNA1 TBK1 TAB1 IKBKE TNF MAPK13 MAP2K7 CCL3 IRF5 MAPK11 IKBKG IFNA13 IL12A
CXCL10 AKT1 TLR2 MAPK1 MAPK10 TIRAP MAP3K7 CHUK IFNAR2 JUN CASP8 FOS MAP2K6 MAPK8 SPP1 MAPK12 STAT1 TLR7 NFKBIA TAB2 TRAF3 CCL4 FADD IRF3 IL6
IL12B TLR3 IRAK4 IRF7 LBP TOLLIP NFKB1 MAP2K4 IFNA5 TRAF6 LY96 TLR8 IRAK1 MAP2K2 MAPK3 IL1B TLR9 TLR5 AKT2 NFKBIB
